Organism: Arabidopsis thaliana
Source: Gene Ontology annotations
Aspect: biological process
Evidence codes: IEA electronic annotation; IMP mutant phenotype

Genes annotated directly (7):
- CHX20 (cation/H+ exchanger 20): acts upstream of or within, IMP PMID:17337534
- ABCC5 (multidrug resistance-associated protein 5): acts upstream of or within, IMP PMID:14684837
- KCO1 (Outward rectifying potassium channel protein): acts upstream of or within, IMP PMID:17563365 | involved in, IEA
- GLUR2 (glutamate receptor 2): acts upstream of or within, IMP PMID:11158446
- SOS3 (Calcium-binding EF-hand family protein): acts upstream of or within, IMP PMID:9405721
- CIPK25 (CBL-interacting protein kinase 25): acts upstream of or within, IMP PMID:32053194
- AT1G78310 (VQ motif-containing protein): involved in, IMP PMID:23451802

GO term: intracellular potassium ion homeostasis
A homeostatic process involved in the maintenance of a steady state level of potassium ions within a cell.
Identifier: GO:0030007
Synonyms: cellular potassium ion homeostasis
Parent terms: is a intracellular monoatomic cation homeostasis; is a potassium ion homeostasis
